microRNA set: Tsn
Species: Mus musculus
Database: miEAA, miRTarBase mature

microRNAs (7):
- mmu-miR-743a-3p
- mmu-miR-883a-3p
- mmu-miR-181a-5p
- mmu-miR-1902
- mmu-miR-743b-3p
- mmu-miR-378a-3p
- mmu-miR-883b-3p
